primary hyperoxaluria type 3
Rattus norvegicus, Alliance of Genome Resources disease annotations

A primary hyperoxaluria characterized by recurring calcium oxalate stones that has material basis in homozygous or compound heterozygous mutation in the HOGA1 gene on chromosome 10q24.2.

Identifier: DOID:0111672
Synonyms: HOGA1-RELATED CONDITION; HP3; PH III; primary hyperoxaluria type III
Parent terms: is a primary hyperoxaluria
Evidence codes: IEA electronic annotation

Associated genes (1):
- Hoga1 (4-hydroxy-2-oxoglutarate aldolase 1): implicated via orthology, IEA based on HOGA1 (Hsa)
